abnormal substantia nigra morphology
Mus musculus (genes given as human orthologs), Harmonizome dataset MPO Gene-Phenotype Associations

any structural anomaly of the layer of grey substance that separates the posterior parts of the cerebral peduncles (tegmentum mesencephali) from the anterior parts; it normally includes a posterior compact part with many pigmented cells (pars compacta) and an anterior reticular part whose cells contain little pigment (pars reticularis) (Mammalian Phenotype Ontology, MP_0000836)

Link: http://www.informatics.jax.org/searches/Phat.cgi?id=MP:0000836
Set type: phenotype
Association: gene-phenotype associations from phenotyping studies of knockout mice
Measurement: association by various assays depending on phenotype

Genes (11):
PRKN, ADH7, HYOU1, KCNJ6, IL6, SPP1, ESR2, NR4A2, GPR37, PITX3, HIPK2
